Organism: Caenorhabditis elegans
Source: WormEnrichr library Coexpression Predicted GO Biological Process 2018
Set type: genes predicted for the term from their co-expression with genes already linked to it

Genes (117):
- xbx-1 (Cytoplasmic dynein 2 light intermediate chain 1)
- npr-23 (G-protein coupled receptors family 1 profile domain-containing protein)
- sax-7 (Fibronectin type-III domain-containing protein;Neuroglian)
- vha-7 (V-type proton ATPase 116 kDa subunit a 4)
- cyld-1 (ubiquitinyl hydrolase 1)
- acr-11 (AcetylCholine Receptor)
- sel-5 (Serine/threonine-protein kinase sel-5)
- mnk-1 (MAP kinase-interacting serine/threonine-protein kinase mnk-1)
- mapk-15 (Mitogen-activated protein kinase 15)
- snf-6 (Sodium-dependent acetylcholine transporter)
- unc-26 (Synaptojanin)
- hecd-1 (E3 ubiquitin-protein ligase;E3 ubiquitin-protein ligase hecd-1)
- smgl-1 (Neuroblastoma-amplified sequence)
- tra-2 (Sex-determining transformer protein 2)
- syx-18 (t-SNARE coiled-coil homology domain-containing protein)
- phkb-1 (Phosphorylase b kinase regulatory subunit)
- ego-1 (RNA-directed RNA polymerase)
- pac-1 (GTPase-activating protein pac-1;PH domain-containing protein;Rho-GAP domain-containing protein)
- F52C6.3 (Ubiquitin-like domain-containing protein)
- mtm-6 (Phosphatidylinositol-3,5-bisphosphate 3-phosphatase MTMR6;phosphatidylinositol-3,5-bisphosphate 3-phosphatase)
- ikke-1 (Inhibitor of nuclear factor kappa-B kinase epsilon subunit homolog 1)
- M04F3.5 (IMD domain-containing protein)
- ints-2 (INTegrator complex Subunit homolog)
- marc-6 (RING-type E3 ubiquitin transferase)
- wrn-1 (ATP-dependent helicase wrn-1)
- unc-38 (Acetylcholine receptor subunit alpha-type unc-38)
- catp-6 (Cation-transporting ATPase 13A3;Cation-transporting P-type ATPase N-terminal domain-containing protein;putative cation-transporting ATPase catp-6)
- rme-2 (EGF-like domain-containing protein)
- C01F1.6 (Ankyrin repeat domain-containing protein)
- pms-2 (Mismatch repair endonuclease PMS2)
- vab-1 (Ephrin receptor 1)
- tol-1 (TIR domain-containing protein)
- kin-4 (non-specific serine/threonine protein kinase)
- lat-1 (Latrophilin-like protein 1)
- hmp-2 (Armadillo/beta-catenin-like repeat protein;Beta-catenin-like protein hmp-2)
- daf-4 (Cell surface receptor daf-4;Serine/threonine-protein kinase receptor;receptor protein serine/threonine kinase)
- dna-2 (DNA replication ATP-dependent helicase/nuclease DNA2)
- rrf-3 (RNA-directed RNA polymerase)
- apc-17 (Anaphase-promoting complex subunit 1)
- F46F11.1 (Inositol hexakisphosphate and diphosphoinositol-pentakisphosphate kinase)
- zyg-9 (Zygote defective protein 9)
- psme-4 (Proteasome activator complex subunit 4)
- osm-3 (Osmotic avoidance abnormal protein 3)
- npp-6 (NUP160 middle TPR domain-containing protein)
- par-3 (PDZ domain-containing protein;Partitioning defective protein 3)
- unc-16 (JNK-interacting protein)
- kin-18 (Serine/threonine-protein kinase SULU)
- rtel-1 (Regulator of telomere elongation helicase 1 homolog)
- lin-59 (putative histone-lysine N-methyltransferase lin-59)
- ift-74 (Intraflagellar transport protein 74 homolog)
- unc-71 (Disintegrin and metalloproteinase domain-containing protein unc-71)
- hrde-1 (Argonaute protein hrde-1)
- tbc-9 (Rab-GAP TBC domain-containing protein)
- him-1 (Structural maintenance of chromosomes protein 1)
- hipr-1 (Huntington interacting protein related 1)
- lin-23 (F-box domain-containing protein;F-box/WD repeat-containing protein lin-23)
- nhl-2 (B box-type domain-containing protein)
- gex-3 (Membrane-associated protein gex-3)
- rict-1 (RICTOR_N domain-containing protein;Rapamycin-insensitive companion of mTOR domain-containing protein)
- vars-1 (valine--tRNA ligase)
- daf-2 (Insulin-like receptor subunit beta;Protein kinase domain-containing protein;receptor protein-tyrosine kinase)
- klp-19 (Kinesin-like protein klp-19)
- rin-1 (Protein kinase domain-containing protein;Protein sprint;Rab-GAP TBC domain-containing protein;SH2 domain-containing protein;TLDc domain-containing protein;VPS9 domain-containing protein)
- let-765 (Protein strawberry notch homolog)
- farl-11 (DUF3402 domain-containing protein;Far11/STRP C-terminal domain-containing protein)
- vps-11 (Vacuolar protein sorting-associated protein 11 homolog)
- met-2 (Histone-lysine N-methyltransferase met-2)
- ocrl-1 (Rho-GAP domain-containing protein)
- bbs-8 (Tetratricopeptide repeat protein 8)
- jnk-1 (Stress-activated protein kinase jnk-1)
- phka-1 (Phosphorylase b kinase regulatory subunit;putative phosphorylase b kinase regulatory subunit alpha)
- nkcc-1 (Solute carrier family 12 member 1;Solute carrier family 12 member 9)
- F26F2.7 (Protein TAPT1 homolog)
- ddb-1 (DNA damage-binding protein 1)
- gcy-8 (Receptor-type guanylate cyclase gcy-8)
- npp-14 (Nuclear pore complex protein 14)
- R05D3.12 (DNA topoisomerase 2;Putative DNA topoisomerase 2, mitochondrial)
- clk-2 (Telomere length regulation protein clk-2)
- tig-2 (TGF-beta family profile domain-containing protein)
- tat-3 (Phospholipid-transporting ATPase)
- msh-5 (MutS protein homolog 5)
- unc-14 (RUN domain-containing protein)
- ced-5 (Dedicator of cytokinesis protein 1)
- polq-1 (DNA polymerase theta)
- vps-54 (Vacuolar protein sorting-associated protein 54)
- let-363 (Target of rapamycin homolog)
- F25G6.9 (Signal recognition particle 14 kDa protein)
- ttc-7 (TPR_REGION domain-containing protein;Tetratricopeptide repeat protein 7 N-terminal domain-containing protein)
- dyf-6 (Intraflagellar transport protein 46 homolog)
- vps-35 (Vacuolar protein sorting-associated protein 35)
- mlst-8 (Target of rapamycin complex subunit lst8)
- pifk-1A (1-phosphatidylinositol 4-kinase;PhosphoInositide Four Kinase (PI-4 Kinase))
- eipr-1 (EARP-interacting protein 1)
- trpp-8 (Trafficking protein particle complex subunit 8)
- nmy-2 (Myosin-11)
- trr-1 (Transcription-associated protein 1)
- ark-1 (Ack-related non-receptor tyrosine kinase)
- pde-2 (putative 3',5'-cyclic phosphodiesterase pde-2)
- atl-1 (Serine/threonine-protein kinase ATR;non-specific serine/threonine protein kinase)
- chc-1 (putative clathrin heavy chain 1)
- mks-3 (Meckelin)
- sol-1 (Suppressor of lurcher protein 1)
- nrde-2 (Nuclear exosome regulator NRDE2)
- dhc-1 (Dynein heavy chain, cytoplasmic)
- rde-1 (Piwi domain-containing protein)
- clh-6 (Chloride channel protein)
- rod-1 (Kinetochore-associated protein rod-1)
- msh-6 (DNA mismatch repair protein)
- pxf-1 (Rap guanine nucleotide exchange factor;Rap guanine nucleotide exchange factor 2)
- aap-1 (SH2 domain-containing protein)
- Y54E10A.11 (E3 ubiquitin-protein ligase listerin)
- unc-40 (Netrin receptor unc-40)
- vps-51 (Vacuolar protein sorting-associated protein 51 homolog)
- pkc-1 (Protein kinase C;Protein kinase C-like 1B)
- vps-50 (Vps54_N domain-containing protein)
- rabx-5 (Rab5 GDP/GTP exchange factor)
- znfx-1 (NFX1-type zinc finger-containing protein 1 homolog)

Gene set: phospholipid dephosphorylation (GO:0046839)
